Phenotype: abnormal development of neural crest
Species: Xenopus laevis
Database: Xenbase phenotype annotations
Description: An abnormal development of the neural crest.
Identifier: XPO:0131829

Genes whose perturbation gives this phenotype (8):
- pkdcc.2.L (protein kinase domain containing, cytoplasmic L homeolog): morpholino injection PMID:26270962
- msx1.L (msh homeobox 1 L homeolog): mRNA injection PMID:26806704
- pkdcc.S (protein kinase domain containing, cytoplasmic, gene 1 S homeolog): morpholino injection PMID:26270962
- pkdcc.2.S (protein kinase domain containing, cytoplasmic S homeolog): morpholino injection PMID:26270962
- msx1.S (msh homeobox 1 S homeolog): mRNA injection PMID:26806704
- atp4a.S (ATPase H+/K+ transporting subunit alpha S homeolog): morpholino injection PMID:22832275
- atp4a.L (ATPase H+/K+ transporting subunit alpha L homeolog): morpholino injection PMID:22832275
- pkdcc.L (protein kinase domain containing, cytoplasmic, gene 1 L homeolog): morpholino injection PMID:26270962
